TG(20:3n6/20:5(5Z,8Z,11Z,14Z,17Z)/20:5(5Z,8Z,11Z,14Z,17Z))
Homo sapiens, Harmonizome dataset HMDB Metabolites of Enzymes

Link: http://www.hmdb.ca/metabolites/HMDB53973
Set type: metabolite
Association: protein-metabolite associations by manual literature curation
Measurement: association by literature curation

Genes (34):
- CPT1B (carnitine palmitoyltransferase 1B)
- PNLIPRP1 (pancreatic lipase related protein 1)
- APOB (apolipoprotein B)
- P4HB (prolyl 4-hydroxylase subunit beta)
- PNLIP (pancreatic lipase)
- APOA1 (apolipoprotein A1)
- APOC3 (apolipoprotein C3)
- APOA5 (apolipoprotein A5)
- LIPA (lipase A, lysosomal acid type)
- LIPC (lipase C, hepatic type)
- LPL (lipoprotein lipase)
- LIPF (lipase F, gastric type)
- MOGAT2 (monoacylglycerol O-acyltransferase 2)
- LIPG (lipase G, endothelial type)
- MOGAT1 (monoacylglycerol O-acyltransferase 1)
- LIPE (lipase E, hormone sensitive type)
- CD36 (CD36 molecule (CD36 blood group))
- PNPLA4 (patatin like domain 4, phospholipase and triacylglycerol lipase)
- CETP (cholesteryl ester transfer protein)
- CPT2 (carnitine palmitoyltransferase 2)
- DGAT1 (diacylglycerol O-acyltransferase 1)
- CPT1A (carnitine palmitoyltransferase 1A)
- MGLL (monoglyceride lipase)
- CES1 (carboxylesterase 1)
- APOE (apolipoprotein E)
- PNPLA3 (patatin like domain 3, 1-acylglycerol-3-phosphate O-acyltransferase)
- DGAT2 (diacylglycerol O-acyltransferase 2)
- PNLIPRP2 (pancreatic lipase related protein 2 (gene/pseudogene))
- SLC27A1 (solute carrier family 27 member 1)
- MOGAT3 (monoacylglycerol O-acyltransferase 3)
- CEL (carboxyl ester lipase)
- PLB1 (phospholipase B1)
- MTTP (microsomal triglyceride transfer protein)
- APOA4 (apolipoprotein A4)
